# protein-glutamic acid ligase activity (GO:0070739)

Organism: Homo sapiens
Source: miEAA, GO Annotations indirect mature

microRNAs (2):
- hsa-miR-877-3p
- hsa-miR-98-5p
